microRNA set: regulation of glucagon secretion (GO:0070092)
Species: Mus musculus
Database: miEAA, GO Annotations indirect mature

microRNAs (10):
mmu-let-7i-5p mmu-miR-142a-3p mmu-miR-146a-5p mmu-miR-181b-5p mmu-miR-223-3p mmu-miR-299a-3p mmu-miR-410-5p mmu-miR-411-5p mmu-miR-770-3p mmu-miR-98-5p
